MEK kinase kinase 1 (MAP4K1)
Therapeutic Target Database, clinical trial target

Gene: MAP4K1
Synonyms: Mitogen-activated protein kinase kinase kinase kinase 1; MEKKK 1; MAPK/ERK kinase kinase kinase 1; Hematopoietic progenitor kinase; HPK1
Class: Kinase
EC number: EC 2.7.11.1
Function: Appears to act upstream of the JUN N-terminal pathway. May play a role in hematopoietic lineage decisions and growth regulation. Able to autophosphorylate. Serine/threonine-protein kinase, which may play a role in the response to environmental stress.

Drugs by highest clinical status
Phase 1/2: CFI-402411
Phase 1: BGB-15025; PF-07265028
